Disease: poliomyelitis
Species: Homo sapiens
Database: Rat Genome Database disease ontology annotations
Description: A viral infectious disease that results in destruction located in motor neurons and has material basis in Human poliovirus 1, 2, or 3, serotypes of Enterovirus coxsackiepol, which are transmitted by ingestion of food or water contaminated with feces, or transmitted by direct contact with the oral secretions. The infection has symptom fever, has symptom sore throat, has symptom headache, has symptom vomiting, has symptom fatigue, has symptom neck stiffness, has symptom muscle spasms, and has symptom acute flaccid paralysis.
Identifier: DOID:4953
Synonyms: acute poliomyelitis; epidemic acute poliomyelitis; infantile paralysis; Nonpoliovirus Poliomyelitis; polio; polio encephalitis
Parent terms: is a myelitis; is a Enterovirus Infections
Evidence codes: EXP inferred from experiment

Genes annotated directly (1):
- PVR (PVR cell adhesion molecule): EXP from CTD PMID:28446605
